Phenotype: abolished actin filament binding
Species: Schizosaccharomyces pombe
Database: PomBase single-locus phenotype annotations
Description: A molecular function phenotype in which the binding of a protein to one or more actin filaments does not occur. The affected protein may be encoded by the mutated gene, or by a different gene.
Identifier: FYPO:0006025
Synonyms: abolished F-actin binding; abolished filamentous actin binding; actin filament binding abolished
Parent terms: is a abolished protein-protein interaction

Genes whose perturbation gives this phenotype (3):
- rng3 (UCS-domain protein Rng3): rng3-65 (amino_acid_mutation, Not assayed or wild type, Enzyme assay data) PMID:15504913
- fim1 (fimbrin): fim1-A1 (partial_amino_acid_deletion, Overexpression, Other) PMID:11694585
- myo2 (myosin II heavy chain myo2): myo2-E1 (amino_acid_mutation, Not assayed or wild type, Enzyme assay data) PMID:15504913
